10045-45-1
Homo sapiens, DSigDB

Evidence: PubChem bioassay activity

Targets (1):
- CYP1A2 (cytochrome P450 family 1 subfamily A member 2)
